GO term: acetylcholine receptor binding
Species: Bos taurus
Database: Gene Ontology annotations
Description: Binding to an acetylcholine receptor.
Identifier: GO:0033130
Parent terms: is a signaling receptor binding
Aspect: molecular function
Evidence codes: IBA biological aspect of ancestor; IEA electronic annotation; IPI physical interaction; ISS sequence or structural similarity

Genes annotated directly (6):
- G3MZX4: enables, IBA; IEA
- LYNX1 (Ly6/neurotoxin 1): enables, ISS; IBA; IEA
- RER1 (retention in endoplasmic reticulum sorting receptor 1): enables, IEA
- ARRB1 (arrestin beta 1): enables, IPI with UniProtKB:P08172 PMID:11566136
- LY6H (lymphocyte antigen 6 family member H): enables, IBA
- RAPSN (receptor associated protein of the synapse): enables, IEA; IBA
